acquired metabolic disease
Homo sapiens, Harmonizome dataset GWASdb SNP-Disease Associations

A disease of metabolism that has _material_basis_in enzyme deficiency or accumulation of enzymes or toxins which interfere with normal function due to an endocrine organ disease, organ malfunction, inadequate intake, dietary deficiency, or malabsorption. (Human Disease Ontology, DOID_0060158)

Link: http://jjwanglab.org/gwasdb/gwasdb2/gwasdb2/go_trait/DOID:0060158
Set type: disease
Association: gene-disease associations by manual GWAS curation
Measurement: genetic association by data aggregation from genome-wide association and other genetic association studies

Genes (1639):
FADS1, CDH13, MYRF, HLA-DRA, FADS2, TMEM258, APOC1, G6PC2, HNF1A, BCHE, FEN1, HLA-DQB1, TSBP1, TOMM40, INS, MTNR1B, FTO, PRRC2A, LIPC, MCM8, GCKR, CETP, NOTCH4, C6orf47, HLA-DQA1,
ADIPOQ, PPT2, BAG6, TMEM150B, HSPA1L, TNXB, APOE, HLA-DQB2, GTF2H1, VWA7, RNF5, APOA5, TAP2, HLA-DOB, ARAP1, APOB, MICB, HSPA1B, PYROXD2, SLC44A4, IL6R, ACADS, TCF7L2, CFB, CASR,
MADD, BUD13, ZPR1, WHR1, C2, MSH5, APOM, RAB3IL1, NECTIN2, LPL, BTNL2, HECTD4, DDX39B, TF, FADS3, UIMC1, PLTP, CMIP, ACADL, CDKAL1, SIK3, HK1, OPCML, CRP, LPA,
NALF1, SLC9A9, HPS5, NKAIN3, CPS1, ELOVL2, LEPR, HFE, TIMP2, SERPINA1, MLXIPL, ABCB11, SYCP2L, KCNQ1, RSPO3, LDLR, GCK, SH2B3, ABO, RAB3GAP1, RBMS2, ABCA1, TFAP2B, GNL3, HPS1,
SCD5, TNFSF13B, PNPLA3, TMPRSS6, CMTM8, SYNE2, PBRM1, IL2RA, OXR1, HELQ, PRIM1, BRSK1, TTC39B, PAFAH1B2, NTAN1, OFCC1, GLS2, SIDT2, PCSK7, PEPD, GTF2IRD1, ERBIN, LOC157273, ERBB3, LOC339622,
GALNT2, DAGLA, RHBDL2, SLC30A8, HMGCR, LIN28B, SPRYD4, RPS26, TBL2, GLIS3, GPN1, NLRP3, KLHL14, PTPN2, CYP4F2, CELSR2, STK32B, ZNF483, SPATA31H1, ATP6V0A2, POLR1HASP, FUT6, ZNF512, LOC100507389, ADAMTS3,
ASH2L, MARCHF1, DOCK7, PCSK9, FAM107A, RORA, COBLL1, TSEN2, CSMD1, TLK1, ACKR1, FSTL4, ADCY5, AQP9, CSTA, NRXN3, KNG1, PCSK1, RXRG, DNM3, APOC4, PCIF1, HNF4A, FN3KRP, AGPAT1,
DOCK4, ST6GALNAC3, HMGA2, RAB6B, ZNF664, PTPRD, MAEA, IGF2BP2, SKOR2, ZNF335, BDNF, PLG, GIPR, POLG, BACH2, APOA1, TMEM229B, CERS4, LY6G6C, TBX15, UGT1A10, PLXNA4, GPANK1, ADAMTS9-AS2, ANKRD28,
CLEC16A, SERPINE1, PPID, FNDC4, CTNND2, DLG4, SGCZ, AGBL1, ARL15, IGF2, RBFOX1, CPT1A, BAZ1B, HKDC1, SORCS2, FUT8, TENM4, MAP2K5, ARHGEF3, NELL1, SLC1A4, HLA-DQA2, NCOA5, LDHA, SMOC1,
ST6GAL1, APOC3, MICA, AOPEP, KIAA1217, BICD1, COL23A1, ABI2, ARID1B, PAK5, RYR2, BEST1, ITPR2, PDSS2, LOC100506403, CAMK2B, ASIC2, TDRD3, CCDC85A, TREM2, PKD2L1, SKIC2, BCL7B, SH2B1, PARD3B,
SLC14A2, GRIK2, SELENBP1, LRP1B, SRPRB, PRKN, KLKB1, FTH1, EDC4, CTSH, LOC646736, QPCTL, ANK1, DNER, EFR3B, TRIM66, OASL, ASTN2, SLC44A3, PPP4R3B, IZUMO1, CAMK1D, CTNNA3, ATP10D, UGT1A6,
LMO7, ZBTB20, EIF4A2, KSR2, EXO1, CNTNAP2, NLRP11, ANKS1B, NR1H3, PTPRM, C12orf43, PDXDC1, LPAL2, PPCDC, ALG14, FRMD4A, SAA1, ADAM10, YKT6, DLG2, PDE10A, IRF6, DGKD, KCNQ5, SPOCK1,
NCAM1, KCNMA1, NAA25, RNF152, GPC6, SLC22A3, PTPRG, DPYSL5, DGKB, SHOC1, ITPKB, TNNI3K, BABAM2, RAPH1, TENM2, WFS1, CTLA4, MAGI3, TEKT5, WWOX, TRAF3IP2-AS1, EXT1, CHST11, CRTC1, SORBS2,
BDNF-AS, LINGO2, DHX38, GALNT18, GAB2, FGF21, TTC7B, MINDY2, UTP25, NR1I3, TAGLN, ALK, FARP1, PCDH9, AFF3, MACROD2, EHMT2, C6orf15, BRD2, CUX2, TCF19, BEGAIN, HCP5, RFC5, BNC2,
LARGE1, CPEB3, RGS6, UST, TRPM1, SNX29, CADPS, USH2A, SSBP3, LDHC, ADRA1A, LDLRAD4, TRPM3, IST1, TAFA2, HPSE2, HIVEP2, FLT1, CARS1, SLCO3A1, PDE3B, CHN2, BCAS1, RBM6, ARHGAP10,
FAM13A, ABCA13, MYO1E, UNC5C, PPM1H, EPHA6, SHC4, BACE2, HOGA1, UGT1A7, VPS37C, AGER, HNF1B, ABTB3, KCNQ3, NMU, NOX4, CAMTA1, CLTCL1, METAP1D, KLHDC8B, RNPEP, RREB1, MRPL33, SYNPR,
MYH11, MGAT5, ZNRF3, GPSM3, SLIT3, DSCAML1, PRAMEF12, DSCAM, WNK1, LCT, CLEC3B, SLC39A11, SLC8A1, GPRC6A, NUSAP1, KDM3B, PCDHA9, SPOCK3, ALMS1, CDKN2B-AS1, CNTN5, NAV2, PHF21A, TMEM132D, LOC100294145,
REV3L, CRY2, KCNJ11, MGLL, IP6K3, ERBB4, SLCO1B1, AKAP6, HLA-C, HLA-B, FCRL3, PON1, CCDC154, SLC25A1, KPNA3, PATJ, ADGRD1, LUZP2, NPAS3, ZFR2, CADM2, EEFSEC, AKT3, DLGAP1, RPLP0P2,
DPP10, CELF2, SEZ6L, SOX5, THSD7A, KIRREL1, BMAL1, FBXL7, DCC, RASGRP1, MED27, BCAS3, ATXN1, PKD1L3, PHGDH, IFIH1, PMFBP1, SGSM2, TAT, TBX5, SLC16A10, CRTAC1, DAB1, AMN1, NCKAP5,
LDAH, FLOT1, PRKCE, PLXDC2, LRMDA, SEMA5A, RBM47, SPPL3, GIT2, SNX17, AP1G1, GPC5, OLFM2, BANP, KLF12, PRICKLE2, JAZF1, PHLPP2, CD5, ST3GAL1, PSORS1C1, KANSL1L, KALRN, THADA, ESRRG,
BCKDHB, ITGA11, CNTN6, TMEM14A, RNF150, PNP, ZNF536, GRK5, HPR, ADGRA2, ECE2, ABCG8, ADAM12, HCG18, ADCY3, STARD13, CSMD3, PPP1R37, F13A1, PPM1K, THRB, MARVELD3, CD6, ZNF385B, WIPI1,
ANKS1A, SLC36A4, CYP19A1, DCHS2, SMARCA2, PTPRT, MYO10, CNTNAP4, KDSR, MYH9, ABHD16A, PDE4D, SLC39A8, MAGI2, SYT7, SHISA6, SLC12A1, CYP20A1, LOC100287329, POU5F1, TLE4, PIK3C2G, ROR1, RGS14, COL4A1,
MUC21, PCSK2, ATF6, NR3C2, NAV1, BLTP1, APOA4, DPYD, RADIL, LTBP1, SELE, SLC12A3, SBF2, GSDMB, GRID1, TBC1D9, POLK, WWC1, RRN3, NBEAL1, LOC100132529, MYO3B, SLC16A13, SLC2A2, SLC17A1,
BBX, PTPN9, SOX7, DLC1, ACE, RPS11, GLIS1, SVIL, TACR3, SIM1, NLGN1, RUNX1, RFK, KPNA1, SEC16B, LOXHD1, RPS6KA2, SPAG16, RNF39, JMJD1C, MEGF11, MCTP2, IL7R, MYO6, VGLL4,
PAX5, GRIP1, DAAM2, MIX23, SH3BP5, MPRIP, ITGA9, BCL6B, MUCL3, UGT1A8, LRRTM4, PALLD, CNTNAP5, MTCH2, SLC22A23, ZC3H4, PF4, ZNF821, GCNT1, ATXN1L, MAML2, GRIN3A, KNOP1, ATP11AUN, CACNA2D3,
CORIN, OLAH, MID1, CUBN, PDE3A, UGT1A3, GRM5, UVSSA, SV2B, POC5, CAPN13, MYH15, ABCF1, IGF1R, SPINT4, PLEKHA6, KIRREL3, KCNK16, DPF3, ADCY2, B3GALNT1, IQCH, FLJ32955, CARF, HS6ST3,
SYT1, PVT1, NUTF2, NALCN, NCKAP1L, FYB2, CTIF, DNAH11, SKAP2, STIM2, USP1, GRM7, DIRC3, CA1, SNRPN, LRRC8C, NRG1, CGNL1, MMP9, DNAJB3P, PSORS1C3, EPB41L3, NMNAT2, SLC60A2, THSD4,
CCDC33, THOC5, DNTTIP1, ICA1, C8orf34, CYP24A1, GNAT2, HERPUD1, DYNC1H1, UNC13C, GABRA4, CACNA1C, SLC37A3, TIMELESS, EXD3, SIRPG, TM4SF5, NUBP2, TCERG1L, GREB1, CDH18, NR5A2, ZNF91, NTM, FZD9,
RYR3, SGF29, PCNX2, VWA2, ELP5, PDLIM5, WHRN, HTR4, MBOAT1, RPTOR, SLC22A2, DENND1A, NBEA, CTNNA2, COL1A2, AGAP1, DPP4, ARHGEF6, ETS1, NOX5, LOC100128028, SRPK2, ITPR1, SORBS1, RNF111,
NEGR1, AP3S2, SYN2, CCDC88C, PDZD2, SLC66A2, CEP350, WRN, FOXP1, CD69, CP, DPEP2, TAP1, ICA1L, KCNMB2, PKHD1, PALM2AKAP2, ZFHX4, SGIP1, NCAM2, GRB10, TGM4, CDH12, HDAC9, EP400,
CHD6, TNRC6B, MIP, PRKD2, NEDD4L, AUTS2, SULF1, PAPPA, AHNAK, TSHR, CTNNBL1, CDC123, WDR12, ANK2, ANTXR1, MYO16, WDPCP, SMARCA4, RNF44, PKMYT1, SLAMF1, SORL1, MAGI1, RGS7, CACHD1,
FAM162A, SAP30L, CENPM, ANO2, EML6, STAB2, KCTD10, PFKP, ARGFX, ZNF804B, POLR1H, HLA-DPB1, ALDH1L1-AS2, SPECC1, MAP3K15, MDGA2, TUBGCP6, SYN3, ITGBL1, ADGRV1, MIR99AHG, LY6G5B, NKX2-1, F12, LCORL,
LOC100128714, IL1RAP, MLLT3, ATP2A1, LRRC4C, MIR31HG, VAV3, AP4B1, CDH4, ADGRB3, LINC02898, ABCG5, TYR, PRKCQ, ITPR3, NKAIN2, HAPLN1, PAX6-AS1, CYP4F11, DYNC1I1, ELMO1, CHL1, SFI1, ZNF695, PSRC1,
EDIL3, TSPAN5, HMG20A, RFTN1, LYRM4, OTULINL, PRDM5, TIAM1, LMX1B, NTMT2, FOXN3, TTC4, ATP10A, LRBA, SRGAP1, FHIT, SPTB, TRIM31, SLIT1, SMYD3, TSHZ2, FUT2, CNTN3, ABCA4, PHTF2,
SV2C, PSMB8, ENOX1, TYK2, MEG3, PRMT8, DLGAP2, BANK1, UMODL1, TGFBR3, ARHGAP15, AQP4-AS1, NOD1, VCAN, GRIK1, NIBAN1, GABRB3, CCBE1, SGK1, TRIM40, SUGP1, CCND3, AGMO, DAPP1, ZFYVE28,
ALPK1, FARS2, LMNTD1, MAST4, ANO10, ABI3BP, FYN, LMX1A, PARP4, CACNG2, MYOM3, SERPINF2, BTG1, SRL, PDGFRL, SETBP1, DOCK8, KIF26B, CWC27, KCNAB1, PDE8A, SOX6, LY6G6E, MATN2, COLEC12,
LY86-AS1, TTC12, SLC6A12, PRC1, ZFAND3, GPSM1, PITRM1, PLOD2, PRKG1, TPH2, GRIK4, CASC15, NXPH1, LPP, RIMS2, MAD1L1, WDFY4, PRR16, IRAK3, SHANK2, IFI16, CALHM2, BCAM, HCG23, ABCC8,
PGM1, CD109, KCND3, CEP72, XYLT1, PRKAG2, COL27A1, PRKCH, FOXK1, LINC00536, PLA2G4A, SCARA5, ENTREP2, KCNN3, ADGRL3, VSIG10, VWDE, FMN2, PPP1R18, BRD7, GPHN, TRAPPC9, LDLRAD3, RBFOX3, MAP3K4,
MSRA, VAV2, MAN2A1, NISCH, GSG1L, TGFBRAP1, PAK6, CACNA2D1, GRM8, OSBPL3, OPRM1, PPP2R2C, SCG3, AFAP1L1, LHPP, CEP120, CREB5, TNR, KDM4C, PTPRN2, GPATCH2, APOC1P1, FLJ45872, NRXN1, PLEKHS1,
ERG, PSD3, IQSEC1, CNTN4, RAD51B, LRFN2, PHACTR2, SYNE3, EYA2, LEPROT, TCF4, SHISAL2A, KCNIP4, CLVS1, IPCEF1, UBE2E2, SMARCAD1, TMEM163, SERPINA12, TOX, GABRB1, EPB41L4A, USP34, TAF15, MYL1,
LINC00486, NAP1L1, GAD2, HECW1, SARDH, STEAP1B, SAMD4A, CAMK2D, WLS, DYNC2H1, RALA, NEBL, FSIP1, ARHGAP24, GALNT13, ANKRD16, GALNTL6, MTIF3, TMEM108, ADGB, MBNL1, OSMR, PLA2R1, NEB, AKAP13,
LRP8, ADSS2, IQGAP2, PDE1C, PARP9, CCDC27, CD226, TP53INP1, GC, DOCK1, FEM1C, STAG1, SEMA3A, SPARCL1, CRYL1, ARHGEF7, STAT4, MIPEPP3, NIPSNAP3B, MAML3, MDN1, ZNF71, SLC25A26, FMNL2, NPHP3-AS1,
MYO9B, COL13A1, NAALADL2, GABRG3, GRK3, ARHGAP26, CFAP61, CLU, FRMD3, PTGFRN, RNFT2, SERPINA9, ZNF415, SHISA9, FGF14, CERT1, DNAH8, SLC24A2, ZFAT, LHFPL6, GRIA1, DAZAP1, MTUS1, GRID2, TBC1D22A,
TLE1, DCP1B, PKNOX2, DPT, CEP152, LOC100507144, CD96, ZFHX3, DAPK1, LPAR3, ISM1, SLC25A48, VARS2, EGFEM1P, LMO1, COL24A1, ZNF202, CCSER1, NSUN2, FRY, PIP4K2A, DMRT1, ANO3, TSPAN2, STK32C,
ABCC9, TBC1D1, SEMA6D, SYT6, CPEB4, IGF1, CCNQ, UBASH3A, PACS1, DMGDH, PTN, GRIN2B, SLC66A1LP, ARHGEF10L, PLB1, SLC7A2, AFF1, IFNGR2, LRRC41, ERI3, PCSK5, ITGB3, XDH, MPP7, KIF1C,
NCALD, MCTP1, EBF1, ZDHHC21, UBTD1, MTUS2, SLC12A9, FBXL17, TNKS2, MKLN1, IQCJ, PRDM2, TACC2, TGFA, DNAH7, LDB2, EXOC4, PTPRR, B4GALT6, ESR1, FBN2, KIF6, UNC13A, CFAP299, GRIA3,
AFAP1, TH, TRIP6, GPM6A, SCRN1, LAMA1, RRAS2, BRAF, SLC20A2, CAMK4, MLEC, WDR59, MTOR, SPTA1, C11orf65, ANKRD30A, STK33, ETV5, SRR, RPL3L, ATP12A, DST, TPRG1, ATXN7L3, GRAMD1B,
CFAP77, JAKMIP1, KCNN2, PEBP4, SCARB2, RAPGEF1, TINAG, HDAC4, ADARB2, CDKL1, COL9A1, TTC27, NOL4, COL19A1, CADM1, HHIP, AK8, KLF7, FERRY3, RPSAP52, HOXB5, RMST, BCO2, ADRB1, PDE8B,
HCG9, MVK, MYO5B, GALNT10, PTTG1, BICC1, TMEM45B, GP6, ILF3, NRG3, EVA1A, NOS1AP, KCNJ6, LOC100129345, AGPAT4, SPATA17, RUNX2, SLC6A6, MICOS10, PDGFC, TDRP, ALB, PID1, CBLIF, TTLL11,
CDH23, ABCC4, COL4A2, KLHDC4, SUCLG2, CDA, FCMR, GMDS, ERC1, ARL5B, SYNPO, PDE11A, BMAL2, AKAP12, KCNB1, LINC00578, LVRN, ZNF101, ZNF385D, CEP164, FAIM2, ABTB2, SPRED2, CAPSL, SEPTIN11,
EFCAB8, FBLN5, PIGR, PADI2, CUTC, ZNF521, KIF11, AVEN, PDYN, LOC284661, RELCH, RABEP2, ABCC5, WDR64, SLIT2, MYRIP, HLA-DPA1, CDV3, ANKLE2, MRPS35, PIGN, CD38, EPB41L2, OR51B5, PICALM,
SDK1, R3HDM1, GAB3, PNLIPRP2, PREX1, SENP6, TMEM181, DNAH6, LOC100289495, MCM6, ADAMTSL1, CDH5, MDC1, LNX1, ZNF568, ARHGAP22, SCARB1, SLC14A1, CMKLR2, ZNF600, RFTN2, N4BP2, PRLR, ABHD17C, SFMBT2,
EBF2, PHF20L1, LOC728755, RANBP3, HCG26, STX8, PINX1, IL18, LINC00347, ABHD3, UAP1, USP13, UNC119B, FLVCR2, DRC8, VWF, PTPN5, TBC1D14, RALYL, THSD7B, GLDN, GNA14, CEP128, GPR39, RNF220,
PLEKHA7, TUBGCP3, WDR86, CHST9, CYFIP1, MYO18B, ZNF365, TANC1, ITPRID1, SLC44A5, OLFM1, RAB5C, TVP23C-CDRT4, PPFIA2, FBXO32, UBASH3B, DYNC2I1, AMPH, MAPT, ATXN7L1, PHLDB2, LRRC32, FLJ46010, IMPG1, CSMD2,
KCNJ1, ENPP5, VIPR2, LINC01630, CRIM1, ROBO2, TRMT9B, ZBTB38, DDO, TSPAN18, KRT81, SLC26A9, ZMIZ1, UBE2G2, FAM135B, B3GAT1, ITGA8, BBOX1, SLC39A10, CCDC122, SEPTIN14, STON1-GTF2A1L, LOC643542, LPGAT1, ACOXL,
SPEF2, PTPRB, ZMAT4, TBC1D15, IGSF21, ERC2, EPHX1, PROX2, WDR72, ANGPT2, CERS6, LHX2, FBN3, SGCG, ILKAP, MSMO1, HAO1, IL10, SLC35F4, PDE5A, DIP2C, PACRG, DNAJC25, WDR70, HYDIN,
SLC9B1, MSH6, PSKH1, LY6G5C, PTCHD4, LOC100505710, SLC12A8, TGIF1, SLC35F1, ADAMTS17, DPCD, OTOF, ATP6V0A4, LMBRD2, KLK14, IMMP2L, ARPP21, CSRNP3, PPARGC1A, RNF185, WDR5B, RGL1, NCK2, DPYSL2, C5orf63,
MYH16, TNFSF18, GLI3, SYNE1, PLAA, NPRL3, CHI3L2, REEP3, IL24, MS4A14, CPEB1, MMS22L, TSGA10, MRPL30, PRICKLE1, SYT9, TSEN34, NUDT3, MATK, SDHAF4, ZZZ3, GRM1, LIMK2, NETO1, RBMS3,
TOM1, ZNF610, EPHA8, GRHL2, PMPCA, CRACD, LOC100506869, GYPC, NLRC5, NDST4, SPTSSB, RBBP5, PDCD6IP, SCN7A, RIMS1, NGDN, EXOC2, ABAT, MAP2K3, ECT2L, MTMR2, ADCY4, SPTBN1, CDK5RAP1, PAMR1,
TYSND1, MORC1, DUSP16, AOAH, DGKE, LOXL2, ADCY9, NOTCH2, CTSS, SYNDIG1, VPS26A, RBMS1, STK4, AGBL4, LTA, KCNT2, RIT2, QRICH2, ELAVL2, FOCAD, UNQ6494, PRKCB, NDUFA11, ATP9B, SHROOM3,
PPIL6, BBS9, GFRA1, MBOAT7, ST14, LST1, ADCY8, ATP8A2, APBB1IP, SEMA3E, NEDD9, SORCS1, ASPH, ATG7, BMP6, RASGEF1A, CARD9, CLEC2D, ARHGAP11A, ARFGEF1, TIMP3, HHAT, P3H2, LTA4H, CCDC3,
LOC400706, EHHADH, ALDH18A1, NCSTN, AP3B2, MS4A4A, SLCO6A1, LPAR1, LOC100505776, LOC440704, CDIN1, AMPD3, DTNA, SHB, LOC100287290, TLR7, NCAN, CHRNA3, GCH1, ZRANB2-DT, SRRT, WASF1, CAMKMT, CDC40, IRF4,
AGBL2, SLC17A5, UBE3B, SNX25, YME1L1, KRI1, INSR, RNF212, TBCA, PANK1, HCK, MMRN1, TFR2, SNORD48, CTTNBP2, RASGEF1C, NEO1, LMBR1, MSH3, IGSF5, MAST2, MSI2, COL22A1, TAFA1, CA10,
PHF2P1, ZP1, FSTL5, CYP4F3, TRIM5, TCOF1, CASZ1, CCDC77, TMEM132B, MEIS2, OPN5, LOC339166, C1QTNF6, INPP4B, PIP5K1B, MYT1L, HERC1, LOC100507195, UGGT1, SUGCT, PPARG, PLD1, CNIH3, ST6GALNAC2, FBXL22,
RAI14, DCTN6, VSX2, SH3GL2, CRACDL, CYP4V2, PLXNC1, SPTLC3, VPS13C, DNAH10, IGFBP5, MOXD1, FNTB, ATP2B2, ZNF446, AAA1, CPNE4, POU6F2, UNC79, PHACTR3, OSBPL10, SLC38A12, CTBP2, ST18, KCNB2,
CACNB4, LINC00290, COL26A1, FCER1A, MTMR9, SLC8A3, ARHGAP31, FMN1, KCNIP1, LOC100506393, NOM1, ACTN2, RNF157, SHPK
